microRNA set: P00032 Insulin IGF pathway mitogen activated protein kinase kinase MAP kinase cascade
Species: Homo sapiens
Database: miEAA, miRWalk Pathways mature

microRNAs (95):
hsa-miR-196a-5p, hsa-miR-615-3p, hsa-miR-132-3p, hsa-miR-497-5p, hsa-miR-1296-5p, hsa-miR-194-5p, hsa-miR-122-5p, hsa-miR-16-5p, hsa-miR-15b-5p, hsa-miR-133b, hsa-miR-652-3p, hsa-miR-7-5p, hsa-let-7e-5p, hsa-miR-374b-5p, hsa-miR-138-5p, hsa-miR-98-5p, hsa-miR-320a-3p, hsa-miR-181a-5p, hsa-miR-26a-5p, hsa-miR-183-5p, hsa-miR-30c-5p, hsa-miR-193b-3p, hsa-miR-199a-3p, hsa-miR-28-5p, hsa-miR-376c-3p,
hsa-miR-103a-3p, hsa-miR-23b-3p, hsa-miR-214-3p, hsa-miR-215-5p, hsa-let-7d-5p, hsa-miR-1271-5p, hsa-miR-330-5p, hsa-miR-92b-3p, hsa-miR-383-5p, hsa-miR-615-5p, hsa-miR-34a-5p, hsa-miR-139-5p, hsa-miR-21-5p, hsa-miR-877-5p, hsa-miR-31-5p, hsa-miR-221-3p, hsa-miR-1-3p, hsa-miR-124-3p, hsa-miR-152-3p, hsa-miR-126-3p, hsa-miR-18a-3p, hsa-miR-424-5p, hsa-miR-217-5p, hsa-miR-26b-5p, hsa-miR-27a-3p,
hsa-miR-331-3p, hsa-miR-191-5p, hsa-miR-483-5p, hsa-miR-128-3p, hsa-miR-335-5p, hsa-miR-125b-5p, hsa-miR-769-5p, hsa-miR-877-3p, hsa-miR-320b, hsa-miR-148a-3p, hsa-miR-33a-5p, hsa-miR-1226-3p, hsa-miR-93-5p, hsa-miR-155-5p, hsa-miR-29a-3p, hsa-miR-766-3p, hsa-let-7a-5p, hsa-miR-192-5p, hsa-miR-181b-5p, hsa-miR-30a-5p, hsa-miR-19a-3p, hsa-miR-96-5p, hsa-miR-657, hsa-miR-93-3p, hsa-miR-376a-3p,
hsa-miR-378a-3p, hsa-miR-186-5p, hsa-let-7b-5p, hsa-miR-18a-5p, hsa-miR-150-5p, hsa-miR-484, hsa-miR-744-5p, hsa-miR-503-5p, hsa-miR-9-5p, hsa-miR-423-3p, hsa-miR-222-3p, hsa-miR-182-5p, hsa-miR-29b-3p, hsa-miR-100-5p, hsa-miR-223-3p, hsa-miR-99a-5p, hsa-miR-145-5p, hsa-miR-101-3p, hsa-miR-433-3p, hsa-miR-92a-3p
